GO term: protein binding (part 14 of 22)
Species: Mus musculus
Database: Gene Ontology annotations
Description: Binding to a protein.
Identifier: GO:0005515
Synonyms: protein amino acid binding
Parent terms: is a binding
Child terms with annotated genes: SNARE binding (113); opsonin binding (22); complement binding (26); farnesylated protein binding (1); G-protein alpha-subunit binding (43); fibronectin binding (40); p53 binding (76); opsin binding (5); dystroglycan binding (14); signaling receptor binding (1476); calmodulin binding (125); lamin binding (18); profilin binding (12); beta-catenin binding (115); cytoskeletal protein binding (1001); transcription factor binding (654); Wnt-protein binding (30); growth factor binding (144); enzyme binding (2388); protein domain specific binding (804); cytokine binding (146); clathrin binding (51); cyclin binding (35); hemoglobin binding (10); GTP-dependent protein binding (27); beta-2-microglobulin binding (26); kininogen binding (4); heat shock protein binding (155); translation initiation factor binding (38); G-protein beta-subunit binding (26); G-protein gamma-subunit binding (3); haptoglobin binding (4); ubiquitin-like protein binding (115); copper-dependent protein binding (3); GTPase activating protein binding (21); apolipoprotein binding (18); very-low-density lipoprotein particle binding (5); inhibin binding (5); nodal binding (5); co-receptor binding (12); histone binding (163); identical protein binding (2563); X11-like protein binding (1); ATP-dependent protein binding (12); laminin binding (32); proteoglycan binding (53); angiostatin binding (4); phosphatidylinositol 3-kinase binding (43); insulin binding (5); insulin receptor substrate binding (15); transmembrane transporter binding (179); S100 protein binding (14); bone sialoprotein binding (1); alpha-catenin binding (12); gamma-catenin binding (14); dynein light chain binding (12); dynein heavy chain binding (15); dynein intermediate chain binding (40); TRAIL binding (3); SMAD binding (87)
Aspect: molecular function
Further genes annotated only to more specific terms: 3836
Evidence codes: IDA direct assay; IGI genetic interaction; IMP mutant phenotype; IPI physical interaction; ISS sequence or structural similarity

Genes annotated directly, continued:
- Os9: enables, IPI with Cpne6 PMID:10403379; ISS
- Osbp (oxysterol binding protein): enables, IPI with Relch PMID:29514919
- Osbp2: enables, IPI with Ccdc159 PMID:38236177
- Osbpl1a: enables, IPI with Oas1b PMID:22623793
- Osbpl8 (oxysterol binding protein-like 8): enables, IPI with Exoc7 (has input Exoc7) PMID:21441927
- Oscar: enables, IPI with Fcer1g (has input Fcer1g) PMID:15184345
- Osr1: enables, IPI with Six2 PMID:24598167
- Ostm1: enables, IPI with Clcn7 (occurs in ruffle; occurs in late endosome; occurs in lysosome) PMID:16525474
- Otof (otoferlin): enables, IPI with Stx1a PMID:17055430; IPI with Snap25 PMID:17055430; IPI with Rab8b PMID:17055430; IPI with Ergic2 PMID:22613993
- Otol1 (otolin 1): enables, IPI with Cbln1 PMID:20856818; IPI with Oc90 PMID:20856818; IPI with Oc90 PMID:21655225
- Otud3: enables, IPI with Pten PMID:26280536
- Otud5: enables, IPI with Ubr5 (has input Ubr5) PMID:25470037; IPI with Ubr5 PMID:25470037
- Otud7b (OTU domain containing 7B): enables, IPI with UniProtKB:Q61315 PMID:18281465; IPI with UniProtKB:Q99497 PMID:21097510; IPI with UniProtKB:P25942 PMID:23334419; IPI with Traf3 PMID:23334419
- Otx1: enables, IPI with Tle4 (has input Tle4) PMID:15105370
- Otx2 (orthodenticle homeobox 2): enables, IPI with Tle4 (has input Tle4) PMID:15105370; IPI with Dmbx1 (has input Dmbx1) PMID:15890343; IPI with Tle4 PMID:17060451
- Oxr1: enables, IPI with Atp6v1b1 PMID:34811399
- Oxsr1: enables, IPI with Slc12a2 (has input Slc12a2) PMID:12386165; IPI with Slc12a1 (has input Slc12a1) PMID:12386165; IPI with Slc12a6 (has input Slc12a6) PMID:12386165
- P2rx6: enables, IPI with Sf3a1 PMID:25874565
- P2rx7: enables, IPI with Gja1 (occurs in macrophage; has input Gja1) PMID:15331634; IPI with Gja1 (occurs in peritoneal macrophage; has input Gja1) PMID:15331634; IPI with Cybc1 PMID:31862710
- P3h3 (prolyl 3-hydroxylase 3): enables, IPI with P3h4 PMID:27119146
- P3h4: enables, IPI with Ppib PMID:27119146; IPI with P3h3 PMID:27119146; IPI with Plod1 PMID:27119146
- P4ha2: enables, IPI with UniProtKB:P07237 PMID:7753822
- P4hb: enables, IPI with Lgals9 (occurs in T cell) PMID:21670307; IPI with Ildr2 PMID:33863978
- Pabpc1: enables, IPI with Tent2 (has input Tent2) PMID:17927953; IPI with Pan3 (has input Pan3) PMID:18625844; IPI with Rbm46 PMID:36001654
- Pabpn1: enables, IPI with Zfp36 PMID:22844456
- Pabpn1l: enables, IPI with Btg4 (has input Btg4) PMID:32558204
- Pacrg: enables, IPI with Meig1 PMID:19805151; IPI with Meig1 (occurs in spermatid; has input Meig1) PMID:25715396
- Pacs1: enables, IPI with Wdr37 PMID:33630350
- Pacsin1: enables, IPI with Pacsin1 (has input Pacsin1) PMID:11082044; IPI with Wasl (has input Wasl) PMID:11082044; IPI with Pacsin3 (has input Pacsin3) PMID:11082044; IPI with Pacsin2 (has input Pacsin2) PMID:11082044; 2 more
- Pacsin2: enables, IPI with Pacsin1 (has input Pacsin1) PMID:11082044; IPI with Wasl (has input Wasl) PMID:11082044; IPI with Pacsin3 (has input Pacsin3) PMID:11082044; IPI with Pacsin2 (has input Pacsin2) PMID:11082044
- Pacsin3: enables, IPI with Pacsin1 (has input Pacsin1) PMID:11082044; IPI with Wasl (has input Wasl) PMID:11082044; IPI with Pacsin3 (has input Pacsin3) PMID:11082044; IPI with Pacsin2 (has input Pacsin2) PMID:11082044; 1 more
- Padi6: enables, IPI with Ywhaq (has input Ywhaq) PMID:18463355
- Paf1: contributes to, IPI with Phf5a PMID:27749823 | enables, IPI with Leo1 (has input Leo1) PMID:22252316
- Pafah1b1: enables, IPI with Pafah1b3 PMID:11231056; IPI with Ndel1 PMID:11231056; IPI with Clip1 (has input Clip1) PMID:11940666; IPI with Ndel1 PMID:12796778; 14 more
- Pafah1b2: enables, IPI with UniProtKB:P98155 PMID:17330141; IPI with Nudc PMID:17555748
- Pafah1b3: enables, IPI with Pafah1b1 PMID:11231056; IPI with UniProtKB:P98155 PMID:17330141
- Pag1: enables, IPI with Csk PMID:12612075; IPI with Csk PMID:26512138
- Pagr1a: enables, IPI with Kdm6a (has input Kdm6a) PMID:22949634; IPI with Paxip1 (occurs in nucleus) PMID:26744420
- Paip1: enables, IPI with Rabl2 (occurs in testis; has input Rabl2) PMID:23055941
- Pak1: enables, IPI with Rhoj PMID:10967094; IPI with Cdc42 PMID:12123608; IPI with Cdc42 PMID:18541910; IPI with Scrib PMID:18716323; 2 more
- Pak1ip1: enables, IPI with Mdm2 (has input Mdm2) PMID:23935987
- Pak2 (p21 (RAC1) activated kinase 2): enables, IPI with Scrib PMID:18716323; IPI with UniProtKB:P42859 PMID:19240112
- Pak3: enables, IPI with UniProtKB:P60953 PMID:23022564; IPI with UniProtKB:P60953 PMID:7493928
- Pakap: enables, IPI with UniProtKB:P12367 PMID:15102471
- Palmd: enables, IPI with Glul PMID:16323283
- Pals1: enables, IPI with Mpdz (has input Mpdz) PMID:15316081; IPI with UniProtKB:O88910 PMID:16519681; IPI with Amotl2 (has input Amotl2) PMID:18824598; IPI with Amot (has input Amot) PMID:18824598; 6 more
- Pals2: enables, IPI with Cadm1 PMID:12826663; IPI with Amot (has input Amot) PMID:18824598; IPI with Epb41l2 PMID:22025680
- Pam16: enables, IPI with Dnajc19 PMID:24856930
- Pan2 (PAN2 poly(A) specific ribonuclease subunit): enables, IPI with Pan3 (has input Pan3) PMID:18625844
- Pan3: enables, IPI with Noct (has input Noct) PMID:18625844; IPI with Pabpc1 (has input Pabpc1) PMID:18625844; IPI with Pan2 (has input Pan2) PMID:18625844
- Panx1: enables, IPI with UniProtKB:P97382 PMID:19780818
- Papola: enables, IPI with Nudt21 PMID:11716503; IPI with Ahcyl1 (has input Ahcyl1) PMID:19224921; IPI with Fip1l1 (has input Fip1l1) PMID:19224921
- Papolb: enables, IPI with Gsg1 (has input Gsg1) PMID:18325338; IPI with Gsg1 PMID:18325338
- Pard3: enables, IPI with Pard6a PMID:10954424; IPI with Cadm1 (has input Cadm1) PMID:18055550; IPI with Jam3 (has input Jam3) PMID:18055550; IPI with Dync1li2 (has input Dync1li2) PMID:19540120; 6 more
- Pard3b: enables, IPI with Stk11 PMID:24859006
- Pard6a: enables, IPI with Pard3 PMID:10954424; IPI with Prkcz2 (has input Prkcz2) PMID:14685273; IPI with UniProtKB:O14641 PMID:19379695
- Pard6b: enables, IPI with UniProtKB:P60953 PMID:10934474; IPI with UniProtKB:Q8TEW0 PMID:10934474; IPI with UniProtKB:P60953 PMID:12606577; IPI with UniProtKB:Q8TEW0 PMID:26496610
- Park7: enables, IPI with Bax (happens during cellular response to stress) PMID:14752510; IPI with Rack1 (occurs in cerebral cortex neuron) PMID:24947010; IPI with Ncf1 PMID:26021615; IPI with Nenf PMID:31536960
- Parl: enables, IPI with Hax1 PMID:18288109
- Parn: enables, IPI with UniProtKB:P78543 PMID:18337750; IPI with UniProtKB:Q9UFF9 PMID:18337750
- Parp1: enables, IPI with UniProtKB:P03087 PMID:16979186; IPI with Rrp1b (has input Rrp1b) PMID:19710015; IPI with Casp3 PMID:19759058; IPI with Casp7 PMID:19759058; 7 more
- Parp11: enables, IPI with Ccin PMID:35793634
- Parp14: enables, IPI with Stat6 PMID:16537510; IPI with Gpi1 PMID:17875708; IPI with UniProtKB:Q53GL7 PMID:23473667
- Parp2: enables, IPI with UniProtKB:P06746 PMID:11948190; IPI with UniProtKB:P09874 PMID:11948190; IPI with UniProtKB:P18887 PMID:11948190; IPI with UniProtKB:P49916 PMID:11948190; 1 more
- Parva (parvin, alpha): enables, IPI with Ilk PMID:11331308; IPI with Ilk (has input Ilk) PMID:12432066; IPI with Lims1 (has input Lims1) PMID:12432066; IPI with Ilk PMID:12432066; 3 more
- Parvb: enables, IPI with Ilk PMID:19798050; IPI with Ilk PMID:19829382; IPI with Capn3 PMID:19924298; IPI with Dysf (has input Dysf) PMID:20405035; 2 more
- Patj (PATJ, crumbs cell polarity complex component): enables, IPI with Amotl2 (has input Amotl2) PMID:17397395; IPI with Amot (has input Amot) PMID:17397395; IPI with Amotl1 (has input Amotl1) PMID:17397395; IPI with Slc6a4 PMID:17452640; 11 more
- Patz1 (POZ (BTB) and AT hook containing zinc finger 1): enables, IPI with PR:Q60974 (has input PR:Q60974) PMID:16491076
- Paupar: enables, IPI with Pax6 (has input Pax6) PMID:24488179
- Pawr: enables, IPI with Dapk3 PMID:12917339; IPI with Aatf (has input Aatf) PMID:14627703
- Pax2: enables, IPI with Paxip1 (occurs in nucleus) PMID:10908331; IPI with Rb1 (has input Rb1) PMID:12200151; IPI with Paxip1 PMID:10908331
- Pax3: enables, IPI with Tle4 (has input Tle4) PMID:15729346; IPI with Wwtr1 (has input Wwtr1) PMID:16300735; IPI with UniProtKB:P0CG47 PMID:17662948; IPI with UniProtKB:P54727 PMID:17662948; 5 more
- Pax5 (paired box 5): enables, IPI with Daxx PMID:11799127; IPI with UniProtKB:P45481 PMID:11799127; IPI with UniProtKB:Q9UER7 PMID:11799127; IPI with Paxip1 PMID:21552207
- Pax6: enables, IPI with Dynll1 (occurs in brain; has input Dynll1) PMID:16098226; IPI with Homer3 (occurs in brain; has input Homer3) PMID:16098226; IPI with Trim11 (occurs in brain; has input Trim11) PMID:16098226; IPI with Trim11 (has input Trim11) PMID:16098226; 4 more
- Pax7: enables, IPI with Paxbp1 (occurs in skeletal muscle tissue; has input Paxbp1) PMID:22862948
- Pax8: enables, IPI with UniProtKB:P23441 PMID:12441357
- Paxip1: enables, IPI with Pax2 (occurs in nucleus) PMID:10908331; IPI with Pax2 PMID:10908331; IPI with UniProtKB:Q12888 (occurs in nucleus) PMID:17500065; IPI with UniProtKB:Q9BTK6 (occurs in nucleus) PMID:17500065; 5 more
- Pbrm1: enables, IPI with Phf10 PMID:17640523
- Pbx1: enables, IPI with Pknox1 (has input Pknox1) PMID:10381567; IPI with Pknox1 (has input Pknox1) PMID:14764653; IPI with Smad4 (has input Smad4) PMID:14764653; IPI with Smad2 (has input Smad2) PMID:14764653; 10 more
- Pbx2: enables, IPI with Pknox1 (has input Pknox1) PMID:10381567; IPI with UniProtKB:Q15475 PMID:15141091
- Pbx3: enables, IPI with Pknox1 (has input Pknox1) PMID:10381567; IPI with Hoxb5 PMID:20211142; IPI with Tlx3 (has input Tlx3) PMID:15466398; IPI with Meis1 (has input Meis1) PMID:15466398
- Pbxip1: enables, IPI with Ep300 (has input Ep300) PMID:30659184; IPI with Lef1 (occurs in chondrocyte; occurs in nucleus; has input Lef1) PMID:30659184; IPI with Ctnnb1 (occurs in nucleus; has input Ctnnb1) PMID:30659184; IPI with Ctnnb1 (occurs in cytoplasm; has input Ctnnb1) PMID:30659184
- Pcbd1: enables, IPI with Hnf1a (has input Hnf1a) PMID:15182178; IPI with Pcbd2 (has input Pcbd2) PMID:15182178
- Pcbd2: enables, IPI with Hnf1a (has input Hnf1a) PMID:15182178; IPI with Pcbd1 (has input Pcbd1) PMID:15182178
- Pcbp1: enables, IPI with Hdac9 PMID:15102471
- Pcbp2: enables, IPI with Ybx1 (has input Ybx1) PMID:8871564; IPI with Srsf7 (has input Srsf7) PMID:8871564; IPI with Flna (has input Flna) PMID:8871564; IPI with Hnrnpl (has input Hnrnpl) PMID:8871564; 1 more
- Pcdh1: enables, IPI with Ppp1ca (has input Ppp1ca) PMID:15905963
- Pcdh11x: enables, IPI with Ppp1ca (has input Ppp1ca) PMID:15905963
- Pcdh15 (protocadherin 15): enables, IPI with Ush1c (has input Ush1c) PMID:15590703; IPI with Ush1c PMID:15590703; IPI with Ush1c PMID:15928608; IPI with Ush1c PMID:16301216; 11 more
- Pcdh18: enables, IPI with Dab1 PMID:11716507
- Pcdh7: enables, IPI with Ppp1ca (has input Ppp1ca) PMID:15905963
- Pcdh9: enables, IPI with Ppp1ca (has input Ppp1ca) PMID:15905963
- Pcdha4: enables, IPI with Pcdhgb4 PMID:15347688; IPI with Pcdhgb2 PMID:15347688; IPI with Pcdhgb1 PMID:15347688; IPI with Pcdhga3 PMID:15347688; 4 more
- Pcdha7: enables, IPI with Pcdhgb4 PMID:15347688; IPI with Pcdhgb2 PMID:15347688; IPI with Pcdhgb1 PMID:15347688; IPI with Pcdhga3 PMID:15347688; 2 more
- Pcdhga1: enables, IPI with PR:O88689 (has input PR:O88689) PMID:15347688; IPI with Pcdha7 (has input Pcdha7) PMID:15347688
- Pcdhga12 (protocadherin gamma subfamily A, 12): enables, IPI with PR:O88689 (has input PR:O88689) PMID:15347688; IPI with Pcdha7 (has input Pcdha7) PMID:15347688
- Pcdhga3: enables, IPI with PR:O88689 (has input PR:O88689) PMID:15347688; IPI with Pcdha7 (has input Pcdha7) PMID:15347688
- Pcdhgb1: enables, IPI with PR:O88689 (has input PR:O88689) PMID:15347688; IPI with Pcdha7 (has input Pcdha7) PMID:15347688; IPI with Stmn2 (has input Stmn2) PMID:15581637
- Pcdhgb2 (protocadherin gamma subfamily B, 2): enables, IPI with PR:O88689 (has input PR:O88689) PMID:15347688; IPI with Pcdha7 (has input Pcdha7) PMID:15347688
- Pcdhgb4: enables, IPI with PR:O88689 (has input PR:O88689) PMID:15347688; IPI with Pcdha7 (has input Pcdha7) PMID:15347688
- Pcgf1: enables, IPI with Rnf2 PMID:28596365
- Pcgf2: enables, IPI with Phc2 (has input Phc2) PMID:12034499; IPI with Phc2 PMID:12034499; IPI with Rnf2 (has input Rnf2) PMID:12183370; IPI with Phc1 PMID:12183370; 11 more
- Pcgf3: enables, IPI with Rnf2 PMID:28596365
- Pcgf5: enables, IPI with Rnf2 PMID:28596365
- Pcgf6: enables, IPI with Rnf2 PMID:28596365
- Pcid2: enables, IPI with Znhit1 PMID:29138493
- Pclo: enables, IPI with Rapgef4 (has input Rapgef4) PMID:12401793; IPI with Rims2 (has input Rims2) PMID:12401793; IPI with Bsn (occurs in brain; has input Bsn) PMID:19812333; IPI with Unc13a (occurs in brain; has input Unc13a) PMID:19812333; 2 more
- Pcm1: enables, IPI with Cep290 (occurs in centrosome) PMID:16632484; IPI with Hook3 (occurs in extraembryonic component; has input Hook3) PMID:20152126; IPI with Hook3 PMID:20152126; IPI with Cep290 (occurs in centrosome) PMID:21565611; 7 more
- Pcna: enables, IPI with Dnmt1 (has input Dnmt1) PMID:10888872; IPI with UniProtKB:Q9Z111 PMID:11022036; IPI with Gadd45a (has input Gadd45a) PMID:12124778; IPI with Cdk2 (has input Cdk2) PMID:12970760; 3 more
- Pcnt: enables, IPI with Nde1 PMID:11163258; IPI with Cep290 PMID:16632484; IPI with Cdk5rap2 PMID:20471352; IPI with UniProtKB:Q9Y2D1 PMID:26213385; 2 more
- Pcolce: enables, IPI with Efemp2 PMID:26220971
- Pcyt1a: enables, IPI with Fbxl2 (has input Fbxl2) PMID:21343341
- Pdcd1 (programmed cell death 1): enables, IPI with Cd274 (has input Cd274) PMID:15568026; IPI with Cd274 PMID:18641123; IPI with Pdcd1lg2 PMID:18641123; IPI with Cd274 PMID:21884581; 1 more
- Pdcd10: enables, IPI with Ccm2 (has input Ccm2) PMID:22898778
- Pdcd1lg2: enables, IPI with UniProtKB:Q15116 PMID:11224527; IPI with Pdcd1 PMID:18641123
- Pdcd4: enables, IPI with Eif4g2 PMID:12482958; IPI with UniProtKB:P05412 PMID:15334056; IPI with UniProtKB:P45983 PMID:15334056; IPI with Eif4a1 PMID:19153607
- Pdcd6: enables, IPI with Igfals (has input Igfals) PMID:11591653; IPI with Slc41a3 (has input Slc41a3) PMID:11591653; IPI with Timm22 (has input Timm22) PMID:11591653; IPI with Rnf115 (has input Rnf115) PMID:11591653; 5 more
- Pdcd6ip: enables, IPI with Plcg2 PMID:15102471; IPI with Cep55 (has input Cep55) PMID:20176808; IPI with Sdcbp PMID:22660413; IPI with UniProtKB:Q9H444 PMID:19523902; 2 more
- Pde3b: enables, IPI with Abhd15 PMID:29768196
- Pde4b (phosphodiesterase 4B, cAMP specific): enables, IPI with Pafah1b1 (has input Pafah1b1) PMID:18983980; IPI with Pde4d (has input Pde4d) PMID:18983980; IPI with Atf4 (has input Atf4) PMID:18983980; IPI with Disc1 (has input Disc1) PMID:18983980; 2 more
- Pde4d: enables, IPI with Adrb1 PMID:18188154; IPI with Nde1 (has input Nde1) PMID:18983980; IPI with Pde4b PMID:18983980; IPI with UniProtKB:Q99996 PMID:19218243
- Pde4dip: enables, IPI with Cep120 (has input Cep120) PMID:17920017
- Pde6d: enables, IPI with Arl3 PMID:10518933; IPI with Arl2 PMID:15979089; IPI with Arl3 PMID:15979089; IPI with UniProtKB:Q92834 PMID:9990021; 2 more
- Pde6g: enables, IPI with Dnm2 (has input Dnm2) PMID:11502744
- Pdgfrb: enables, IPI with Pik3r1 PMID:10644978; IPI with Sh2b1 PMID:10644978; IPI with UniProtKB:P18031 PMID:12614164; IPI with Pdgfrb PMID:16456542; 6 more
- Pdha1: enables, IPI with Plec PMID:29128334
- Pdia3: enables, IPI with Mzb1 PMID:21093319; IPI with Atp2a2 (has input Atp2a2) PMID:23395171; IPI with Tmem64 (has input Tmem64) PMID:23395171; IPI with Umod PMID:28437467
- Pdilt: enables, IPI with Adam3 (occurs in testis; has input Adam3) PMID:22357757; IPI with Clgn (occurs in testis; has input Clgn) PMID:22357757; IPI with Calr3 (occurs in testis; has input Calr3) PMID:22357757; IPI with Adam3 PMID:22357757
- Pdk2: enables, IPI with Pik3r2 PMID:15102471
- Pdlim1 (PDZ and LIM domain 1 (elfin)): enables, IPI with Pitx2 (has input Pitx2) PMID:12464179
- Pdlim2: enables, IPI with Nqo1 PMID:29934320
- Pdlim3: enables, IPI with Pdlim4 PMID:15663004
- Pdlim4: enables, IPI with Ptpn13 PMID:10826496; IPI with Trip6 PMID:10826496; IPI with Pdlim3 PMID:15663004
- Pdlim5: enables, IPI with UniProtKB:Q99LJ3 PMID:10833443
- Pdlim7: enables, IPI with Sh2b2 (has input Sh2b2) PMID:15946664
- Pdpk1: enables, IPI with PR:Q2VEB4 (occurs in brain; has input PR:Q2VEB4) PMID:16337591
- Pdpn: enables, IPI with UniProtKB:Q9P126 PMID:17616532
- Pdss1: enables, IPI with Pdss2 (has input Pdss2) PMID:16262699; IPI with Pdss2 PMID:16262699
- Pdss2: enables, IPI with Pdss1 (has input Pdss1) PMID:16262699; IPI with Pdss1 PMID:16262699
- Pdx1: enables, IPI with Spop (has input Spop) PMID:15121856; IPI with Meis1 (has input Meis1) PMID:17056599; IPI with Spop PMID:17126328; IPI with Rb1 PMID:21399612
- Pdxp: enables, IPI with Pdxp PMID:24338687
- Pdzd7: enables, IPI with Ush1c (occurs in retina; has input Ush1c) PMID:19028668; IPI with Ush2a, UniProtKB:Q8VHN7 PMID:23055499; IPI with UniProtKB:Q8VHN7 PMID:24962568; IPI with Whrn (has input Whrn) PMID:25406310; 1 more
- Pdzd8: enables, IPI with Zfyve27 PMID:32917905
- Pdzk1: enables, IPI with Slc22a12 PMID:14531806; IPI with Muc17 PMID:17990980; IPI with UniProtKB:Q685J3 PMID:17990980
- Pdzrn3 (PDZ domain containing RING finger 3): enables, IPI with Ube2d2a PMID:17576800; IPI with Musk PMID:17576800
- Pecam1: enables, IPI with Clnk (has input Clnk) PMID:10562326; IPI with Stat5a (has input Stat5a) PMID:11254359; IPI with Stat3 (has input Stat3) PMID:11254359; IPI with Dysf (has input Dysf) PMID:20724702
- Peli1: enables, IPI with Ripk1 (has input Ripk1) PMID:19734906; IPI with UniProtKB:Q13546 PMID:19734906; IPI with Rel (occurs in T cell; has input Rel) PMID:21874024; IPI with Ripk1 PMID:29883609; 2 more
- Peli2: enables, IPI with Irak1 (has input Irak1) PMID:12370331; IPI with Irak1 PMID:12370331; IPI with Bcl10 (has input Bcl10) PMID:15213237
- Peli3 (pellino 3): enables, IPI with Traf6 (has input Traf6) PMID:23042151; IPI with Arhgef28 (has input Arhgef28) PMID:23892723; IPI with Casp8 (has input Casp8) PMID:24113711; IPI with Ripk1 (has input Ripk1) PMID:24113711
- Pelo (pelota mRNA surveillance and ribosome rescue factor): enables, IPI with Gtpbp2 (has input Gtpbp2) PMID:25061210; IPI with Gtpbp2 PMID:25061210; IPI with Hbs1l PMID:25061210
- Pelp1: enables, IPI with Nr4a1 (occurs in nucleus) PMID:19321449
- Per1: enables, IPI with Timeless PMID:10231394; IPI with Per3 PMID:14701732; IPI with Cry1 PMID:14701732; IPI with Cry2 PMID:14701732; 20 more
- Per2: enables, IPI with Cry1 PMID:11889036; IPI with Per3 PMID:14701732; IPI with Cry1 PMID:14701732; IPI with Cry2 PMID:14701732; 64 more
- Per3: enables, IPI with Per1 PMID:14701732; IPI with Per2 PMID:14701732; IPI with Cry1 PMID:14701732; IPI with Cry2 PMID:14701732; 2 more
- Pes1: enables, IPI with Bop1 (has input Bop1) PMID:15225545; IPI with Map1b (has input Map1b) PMID:17308336
- Pex13: enables, IPI with Crkl (occurs in liver) PMID:25982384; IPI with Crkl (occurs in brain) PMID:25982384
- Pex19: enables, IPI with Cdkn2a (occurs in cytoplasm) PMID:11259404; IPI with Abcd3 PMID:19010322
- Pex5: enables, ISS PMID:9668159
- Pex5l: enables, IPI with Hcn4 (has input Hcn4) PMID:15564593; IPI with Hcn2 (has input Hcn2) PMID:15564593; IPI with Hcn1 (has input Hcn1) PMID:15564593; IPI with Hcn3 (has input Hcn3) PMID:15564593; 1 more
- Pex6 (peroxisomal biogenesis factor 6): enables, IPI with Smad2 (has input Smad2) PMID:14651998
- Pfdn1 (prefoldin 1): enables, IPI with UniProtKB:Q6P6L0 (occurs in centrosome) PMID:26655467
- Pfdn6: enables, IPI with Slc4a1 (has input Slc4a1) PMID:11591653
- Pfkm: enables, IPI with Hk1 (occurs in sperm; has input Hk1) PMID:19889946; IPI with Gstm5 (occurs in sperm; has input Gstm5) PMID:19889946
- Pfn1: enables, IPI with Grid2ip (has input Grid2ip) PMID:11826110; IPI with Mypop (has input Mypop) PMID:15615774; IPI with UniProtKB:P03372 (occurs in nucleus) PMID:23576398
- Pfn2: enables, IPI with Grid2ip (has input Grid2ip) PMID:11826110; IPI with UniProtKB:P50552 PMID:23153535; IPI with Evl PMID:23153535; IPI with Dnm1 PMID:16319076
- Pfn3: enables, IPI with Actrt3 PMID:18692047; IPI with Actrt3 (occurs in nucleus; occurs in cytoplasm) PMID:18692047
- Pgam2: enables, IPI with UniProtKB:Q5FW97 PMID:23446454
- Pgm5: enables, IPI with Utrn (has input Utrn) PMID:7890770; IPI with Dmd (has input Dmd) PMID:7890770
- Pgr: enables, IPI with Stat3 (occurs in nucleus) PMID:20876300; IPI with Stat3 (occurs in nucleus) PMID:21184768; IPI with Esr1 (occurs in nucleus) PMID:22396492; IPI with Trim24 PMID:8978696
- Pgrmc1: enables, IPI with Pgrmc2 PMID:31748741
- Pgrmc2: enables, IPI with Glcci1 (has input Glcci1) PMID:11591653; IPI with Pgrmc1 PMID:31748741
- Phb1: enables, IPI with Phb2 (occurs in mitochondrion) PMID:20959514; IPI with Phb2, Cd86 PMID:23241883; IPI with Phb2, Afg3l2, Dnajc19 PMID:24856930
- Phb2 (prohibitin 2): enables, IPI with Esr1 PMID:12878603; IPI with UniProtKB:Q13547 PMID:15140878; IPI with UniProtKB:Q9Z2V6 PMID:15140878; IPI with Skp2 (has input Skp2) PMID:17785450; 5 more
- Phc1: enables, IPI with Scmh1 PMID:10653359; IPI with Pcgf2 PMID:12183370; IPI with Rnf2 (occurs in nucleus) PMID:12183370; IPI with Phc2 PMID:16024804; 5 more
- Phc2: enables, IPI with Pcgf2 PMID:12034499; IPI with Pcgf2 PMID:12183370; IPI with Topors (has input Topors) PMID:15735665; IPI with Pcgf2 PMID:16024804; 13 more
- Phf1: enables, IPI with Chmp1a PMID:11559747
- Phf10: enables, IPI with Smarca4 PMID:17640523; IPI with Smarca2 PMID:17640523; IPI with UniProtKB:Q8BSQ9 PMID:17640523; IPI with Actl6a PMID:17640523
- Phf12: enables, IPI with UniProtKB:Q9UBU8-2 PMID:22244764
- Phf2: enables, IPI with Rela PMID:22921934
- Phf24: enables, IPI with Gnai1 (has input Gnai1) PMID:25242222; IPI with Psmd11 (has input Psmd11) PMID:25242222; IPI with Gnai3 (has input Gnai3) PMID:25242222
- Phf5a: contributes to, IPI with Rtf1 PMID:27749823; IPI with Leo1 PMID:27749823; IPI with Ctr9 PMID:27749823; IPI with Paf1 PMID:27749823 | enables, IPI with Srsf5 PMID:18758164; IPI with Ep400 PMID:18758164; IPI with Ddx1 PMID:18758164; IPI with U2af1 PMID:18758164; 2 more
- Phip: enables, IPI with UniProtKB:P35570 PMID:11018022
- Phlda1: enables, IPI with UniProtKB:P25685 PMID:17024176; IPI with UniProtKB:Q92598 PMID:17024176
- Phldb2: enables, IPI with Prickle1 PMID:27378169
- Phox2a: enables, IPI with Zc4h2 (has input Zc4h2) PMID:32094113
- Phox2b: enables, IPI with Zc4h2 (has input Zc4h2) PMID:32094113
- Phyh: enables, IPI with Phyhip (has input Phyhip) PMID:10686344; IPI with Acsl6 (has input Acsl6) PMID:12767919
- Phyhip: enables, IPI with Phyh (has input Phyh) PMID:10686344; IPI with Adgrb1 (has input Adgrb1) PMID:11245925
- Pias1: enables, IPI with Sufu PMID:14611647; IPI with Pparg PMID:16127449; IPI with Tbp (has input Tbp) PMID:16522640; IPI with Msx1 PMID:16600910; 2 more
- Pias2: enables, IPI with Dab2 PMID:11104669; IPI with Tbp (has input Tbp) PMID:16522640; IPI with Egr2 (has input Egr2) PMID:16675951; IPI with Egr2 PMID:16675951; 1 more
- Pias3: enables, IPI with Gfi1 (occurs in nucleus) PMID:11060035; IPI with UniProtKB:Q99684 PMID:11060035; IPI with UniProtKB:Q99497 PMID:11477070; IPI with PR:Q60974 (has input PR:Q60974) PMID:16421255; 6 more
- Pias4: enables, IPI with Lef1 (has input Lef1) PMID:11731474; IPI with Tbp (has input Tbp) PMID:16522640; IPI with Rela (occurs in keratinocyte; has input Rela) PMID:20054338
- Pick1: enables, IPI with Ica1 PMID:23630453; IPI with Sorcs3 (has input Sorcs3) PMID:24069373; IPI with Shisa9 (has input Shisa9) PMID:24498314; IPI with Ica1l (has input Ica1l) PMID:26306493; 3 more
- Pid1: enables, IPI with Lrp1 PMID:20205790
- Pidd1 (p53 induced death domain protein 1): enables, IPI with Fadd (has input Fadd) PMID:16183742
- Piezo1: enables, IPI with Pkd2 (occurs in plasma membrane) PMID:24157948; IPI with Atp2a2 (occurs in plasma membrane) PMID:29176668; IPI with UniProtKB:P16615-1 PMID:29176668; IPI with Tmc2 PMID:38228630; 4 more
- Piezo2: enables, IPI with Stoml3 PMID:24662763; IPI with Tmc1 PMID:38228630; IPI with Tmc7 PMID:38568807
- Pif1 (PIF1 5'-to-3' DNA helicase): enables, IPI with Tert (has input Tert) PMID:17130244
- Pigo: enables, IPI with UniProtKB:Q07326 PMID:15632136
- Pih1d1: enables, IPI with Msl1 PMID:17335777; IPI with Telo2, Ruvbl2 PMID:20864032; IPI with Telo2 PMID:24794838
- Pik3ap1: enables, IPI with Pik3r1 (has input Pik3r1) PMID:11163197; IPI with Myd88 PMID:22187460; IPI with Tirap PMID:22187460
- Pik3c2b: enables, IPI with Itsn1 (has input Itsn1) PMID:17875942
- Pik3c3: enables, IPI with Slamf1 (has input Slamf1) PMID:22493499; IPI with Becn1 PMID:23332761; IPI with Becn1 PMID:23974797; IPI with Gja1 PMID:24705551; 3 more
- Pik3ca: enables, IPI with Pik3r1 PMID:15102471; IPI with UniProtKB:P01112 PMID:17540175; IPI with Pik3r1 PMID:18449193; IPI with Csk PMID:27474268; 2 more
- Pik3cb (phosphatidylinositol-4,5-bisphosphate 3-kinase catalytic subunit beta): enables, IPI with Pik3r1 PMID:15102471; IPI with Pik3r1 PMID:18449193
- Pik3cd (phosphatidylinositol-4,5-bisphosphate 3-kinase catalytic subunit delta): enables, IPI with Pik3r1 PMID:22020336
- Pik3cg: enables, IPI with Pik3r6 PMID:15797027; IPI with Pik3r6 PMID:21665146; IPI with Pik3r6 PMID:23824069
- Pik3r1: enables, IPI with Pdgfrb PMID:10644978; IPI with Pik3ap1 (has input Pik3ap1) PMID:11163197; IPI with PR:Q9D828 (has input PR:Q9D828) PMID:11591653; IPI with PR:Q9Z1S8 (has input PR:Q9Z1S8) PMID:11895767; 26 more
- Pik3r2: enables, IPI with Socs6 (has input Socs6) PMID:12052866; IPI with Brd7 PMID:15102471; IPI with Pdk2 PMID:15102471; IPI with Enkur (has input Enkur) PMID:15385169; 5 more
- Pik3r3: enables, IPI with Pik3ca (has input Pik3ca) PMID:7542745
- Pik3r4: enables, IPI with Gja1 PMID:24705551; IPI with Armc3 PMID:34428398
- Pik3r6: enables, IPI with Pik3cg PMID:15797027; IPI with Pik3cg PMID:21665146; IPI with UniProtKB:P48736 PMID:23824069; IPI with Pik3cg PMID:23824069
- Pikfyve: enables, IPI with UniProtKB:Q7Z6M1 PMID:14530284; IPI with UniProtKB:Q92562 PMID:17556371; IPI with Spag9 (has input Spag9) PMID:19056739
- Pilra: enables, IPI with Cd99 (has input Cd99) PMID:18209065
- Pilrb1: enables, IPI with Tyrobp (has input Tyrobp) PMID:14970179; IPI with Cd99 (has input Cd99) PMID:14970179; IPI with Cd99 (has input Cd99) PMID:18209065
- Pim1: enables, IPI with Myc PMID:18438430
- Pim2: enables, IPI with Socs1 (has input Socs1) PMID:11854514; IPI with Myc PMID:18438430
- Pim3: enables, IPI with Socs6 PMID:21099329
- Pin1 (peptidyl-prolyl cis/trans isomerase, NIMA-interacting 1): enables, IPI with Gphn PMID:17347650; IPI with Cep55 (has input Cep55) PMID:19638580; IPI with Nanog PMID:20622153; IPI with Trp53 PMID:21741598; 3 more
- Pink1: enables, IPI with Nenf PMID:31536960
- Pip: enables, IPI with Aqp5 (has input Aqp5) PMID:18696337
- Pip4k2a: enables, IPI with UniProtKB:Q13496 PMID:26760201; IPI with UniProtKB:Q96A65 PMID:26760201
- Pip4k2b: enables, IPI with UniProtKB:P19438 PMID:9038203
- Pip4p1: enables, IPI with Atp6v0d1 PMID:29644770; IPI with Rraga PMID:29644770; IPI with Rragc PMID:29644770; IPI with Lamtor1 PMID:29644770
- Pip5k1a: enables, IPI with Pip5kl1 (has input Pip5kl1) PMID:14701839; IPI with Ajuba (has input Ajuba) PMID:15870270
- Pip5k1b: enables, IPI with Pip5kl1 (has input Pip5kl1) PMID:14701839; IPI with Clic4 PMID:15102471
- Pip5k1c: enables, IPI with Ap2b1 PMID:17290217
- Pip5kl1: enables, IPI with Pip5k1b (has input Pip5k1b) PMID:14701839; IPI with Pip5k1a (has input Pip5k1a) PMID:14701839
- Pirb: enables, IPI with Ptpn11 PMID:22660330; IPI with UniProtKB:P05067-PRO_0000000092 PMID:24052308; IPI with Cfl1 (occurs in forebrain) PMID:24052308; IPI with Ptpn11 PMID:24052308
- Pithd1: enables, IPI with Psmb8 (occurs in testis; has input Psmb8) PMID:31915251; IPI with Psma6 (occurs in testis; has input Psma6) PMID:31915251
- Pitpnm2: enables, IPI with UniProtKB:Q96A23 PMID:12522145
- Pitx1: enables, IPI with Ldb2 PMID:9192866; IPI with Lhx3 PMID:9192866
- Pitx2: enables, IPI with Kat5 (has input Kat5) PMID:12464179; IPI with Pdlim1 (has input Pdlim1) PMID:12464179; IPI with Tbx1 (has input Tbx1) PMID:20816801; IPI with Yap1 PMID:27251288; 2 more
- Pitx3: enables, IPI with Sfpq PMID:19144721
- Piwil1: enables, IPI with Kif17 PMID:16787948; IPI with Mael PMID:16787967; IPI with UniProtKB:Q8R418 PMID:16938833; IPI with Tdrd6 PMID:19345099; 13 more
- Piwil2 (piwi-like RNA-mediated gene silencing 2): enables, IPI with Mael (has input Mael) PMID:16787967; IPI with Eif3a PMID:19114715; IPI with Eif4g3 PMID:19114715; IPI with Tdrd6 PMID:19345099; 10 more
- Piwil4 (piwi-like RNA-mediated gene silencing 4): enables, IPI with Mael PMID:16787967; IPI with Tdrd9 PMID:20059948; IPI with Mov10l1 PMID:20534472; IPI with Mov10l1 PMID:20547853; 3 more
- Pja1: enables, IPI with UniProtKB:Q8K2H5 PMID:11959851; IPI with Maged1 PMID:11959851
- Pja2 (praja ring finger ubiquitin ligase 2): enables, IPI with UniProtKB:Q8K2H5 PMID:11959851; IPI with Cdk5r1 PMID:24561619
- Pjvk: enables, IPI with Rock2 (has input Rock2) PMID:28089576; IPI with Iqgap1 (has input Iqgap1) PMID:28089576; IPI with UniProtKB:P46940 PMID:28089576; IPI with UniProtKB:Q62868 PMID:28089576; 1 more
- Pkd1: enables, IPI with Pkd2 (has input Pkd2) PMID:11901144; IPI with Pkd2 (has input Pkd2) PMID:12007403; IPI with Pkd2l1 (has input Pkd2l1) PMID:15548533; IPI with UniProtKB:Q13563-1 PMID:21642537; 3 more
- Pkd1l1: enables, IPI with Pkd2 PMID:21307093
- Pkd1l3: enables, IPI with Pkd2l1 PMID:16891422; IPI with Pkd2l1 PMID:20538909
- Pkd2: enables, IPI with Cd2ap (has input Cd2ap) PMID:10913159; IPI with Pkd1 (has input Pkd1) PMID:11901144; IPI with Pkd1 (has input Pkd1) PMID:12007403; IPI with Optn (has input Optn) PMID:15607428; 6 more
- Pkd2l1 (polycystic kidney disease 2-like 1): enables, IPI with Pkd1 (has input Pkd1) PMID:15548533; IPI with Pkd1l3 PMID:16891422; IPI with Pkd1l3 PMID:20538909
- Pkhd1: enables, IPI with UniProtKB:P49069 PMID:16243292; IPI with Pkd2 (has input Pkd2) PMID:18235088; IPI with Arf4 (has input Arf4) PMID:24586199; IPI with UniProtKB:O75386 PMID:28154160
- Pkia: enables, IPI with Prkaca PMID:23458248; IPI with Prkaca PMID:26833386
- Pkm: enables, IPI with PR:P42859 (has input PR:P42859) PMID:17500595; IPI with Pou5f1 (occurs in nucleus) PMID:18191611; IPI with UniProtKB:P26663 PMID:18519040; IPI with UniProtKB:P04156-PRO_0000025675 PMID:24390569; 2 more
- Pkn1: enables, IPI with Zfand6 (has input Zfand6) PMID:11054541
- Pkn2: enables, IPI with Rac1 PMID:20974804; IPI with Rhoa PMID:20974804
- Pknox1: enables, IPI with Meis1 (has input Meis1) PMID:10373562; IPI with Pbx3 (has input Pbx3) PMID:10381567; IPI with Pbx2 (has input Pbx2) PMID:10381567; IPI with Pbx1 (has input Pbx1) PMID:10381567; 5 more
- Pkp1: enables, IPI with Dsc1 (has input Dsc1) PMID:14673151; IPI with Ctnnb1 (has input Ctnnb1) PMID:17535849; IPI with Tjp1 PMID:27015268
